# interleukin-1 binding

Organism: Homo sapiens
Source: Harmonizome dataset GO Molecular Function Annotations 2023
Set type: molecular function
Association: gene-molecular function associations from curated gene annotations
Measurement: association by literature curation

Interacting selectively and non-covalently with interleukin-1. (Gene Ontology, GO_0019966)

Genes (10):
- IL1R1 (interleukin 1 receptor type 1)
- TRIM16 (tripartite motif containing 16)
- IL1RN (interleukin 1 receptor antagonist)
- PXDN (peroxidasin)
- HAX1 (HCLS1 associated protein X-1)
- IL1RAPL1 (interleukin 1 receptor accessory protein like 1)
- NLRP7 (NLR family pyrin domain containing 7)
- A2M (alpha-2-macroglobulin)
- IL36RN (interleukin 36 receptor antagonist)
- IL1R2 (interleukin 1 receptor type 2)

Link: http://amigo.geneontology.org/amigo/term/GO:0019966
